Organism: Homo sapiens
Source: Enrichr library DisGeNET
Set type: genes associated with a disease
Resource: https://www.disgenet.org

Genes (15):
- COL2A1 (collagen type II alpha 1 chain)
- GJA1 (gap junction protein alpha 1)
- CDKN1C (cyclin dependent kinase inhibitor 1C)
- COL10A1 (collagen type X alpha 1 chain)
- EXTL3 (exostosin like glycosyltransferase 3)
- NKX3-2 (NK3 homeobox 2)
- TMEM165 (transmembrane protein 165)
- LONP1 (lon peptidase 1, mitochondrial)
- ANKH (ANKH inorganic pyrophosphate transport regulator)
- TGFB1 (transforming growth factor beta 1)
- RMRP (RNA component of mitochondrial RNA processing endoribonuclease)
- PAPSS2 (3'-phosphoadenosine 5'-phosphosulfate synthase 2)
- SFRP4 (secreted frizzled related protein 4)
- RUNX2 (RUNX family transcription factor 2)
- CFAP410 (cilia and flagella associated protein 410)

Set: Pyle metaphyseal dysplasia
